Gene list: MP:0004893 decreased adiponectin level
Species: Mus musculus
Database: Enrichr library MGI Mammalian Phenotype 2017
Set type: genes associated with a phenotype

Genes (25):
Actb Adipoq Atm Bcat2 Bscl2 Cav1 CCL13 Ces1g Gstk1 Igfbp3 Lepr Mark2 Mc4r Mstn Ncoa3 Nos1 Nos3 Pparg Prdx3 Prxl2a Ptpn11 Cd36 Tbc1d4 THUMPD3-AS1 Ucp2
